lip
Homo sapiens, TISSUES (Jensen lab), knowledge channel; confidence from 1 to 5

Either of two fleshy folds that surround the mouth in humans and many other vertebrates and are the organs of human speech.

Identifier: BTO:0001647
Parent terms: part of mouth
Aspect: BrendaTissueOBO

Genes annotated directly (1):
- RBPMS (RNA binding protein, mRNA processing factor): confidence 4, UniProtKB-RC
